# RAVE complex

Organism: Macaca mulatta
Source: Gene Ontology annotations
Aspect: cellular component
Evidence codes: IBA biological aspect of ancestor

A multisubunit complex that in Saccharomyces is composed of three subunits, Rav1p, Rav2p and Skp1p. Acts transiently to catalyze assembly of cytoplasmic V1, with membrane embedded V0 to form the V-ATPase holoenzyme.

Genes annotated directly (3):
- DMXL1 (Dmx like 1): part of, IBA
- DMXL2 (Dmx like 2): part of, IBA
- ROGDI (rogdi atypical leucine zipper): part of, IBA

Identifier: GO:0043291
Parent terms: is a protein-containing complex; part of cytoplasm
